# UDP-D-xylose and UDP-D-glucuronate biosynthesis

Organism: Mus musculus
Source: MouseCyc, ConsensusPathDB

Genes (2):
- Ugdh (UDP-glucose dehydrogenase)
- Uxs1 (UDP-glucuronate decarboxylase 1)
